Organism: Mus musculus
Source: DoRothEA
Confidence scale: A (highest, curated) to E (lowest, predicted from motifs or co-expression)

Confidence A, negative mode of regulation (19):
Brd7 Ccnd1 Cdkn1a Cdkn2b Cebpa Cflar Csde1 Dusp1 Gadd45a Gtf2h2 Junb Lamp1 Msn Mst1 Ndrg1 Ptpa Rarb Thbs1 Zfp36l1

Confidence A, positive mode of regulation (344):
4933430I17Rik, Acadm, Ace, Aco2, Acox1, Acp3, Acp5, Actg1, Acyp2, Adcy9, Ahsg, Aimp2, Akap1, Akr1a1, Alg5, Amd1, Amd2, Ampd2, Ampd3, Apc, Apex1, App, Aqr, Arf1, Arf4,
Arfgap2, Arsb, Ascl2, Ass1, Atf4, Atf7, Atp1a2, Atp6v1g2, Avp, Bax, Bcl2, Bcl2l12, Bcl3, Blk, Bmp4, Brca1, Brca2, Bsg, Cad, Casp8, Casp8ap2, Casp9, Cbs, Cbx3, Cbx5,
Cckbr, Ccna2, Ccnb1, Ccnd2, Ccne1, Cct5, Cd63, Cd79b, Cdc25a, Cdc25c, Cdk4, Cdk6, Ceacam1, Ceacam10, Ceacam2, Chrnb1, Cks2, Clcn6, Clint1, Clp1, Cluh, Cmas, Col4a1, Cox7a2l, Crat,
Cript, Cstb, Ctsf, Cxcr4, Cxxc1, Dck, Ddx11, Ddx18, Ddx5, Dffa, Dkc1, Dmac2l, Dnph1, Dpy30, Drc4, E2f1, Egr3, Eif3c, Eif4a1, Eif4b, Eif4e, Eif4ebp2, Eif5a2, Elk1, Eno1,
Eno1b, Entpd7, Epb42, Ephx1, Esd, Ets2, Exosc8, Fah, Fasl, Fasn, Fech, Fgf9, Fgfr4, Fosl1, Foxm1, Fpgs, Fut1, Fxn, Fxr1, Galt, Gla, Gnl3, Golph3, Gpr4, Gsk3b,
Gstp1, Gstp2, H2az1, H4c14, Hbp1, Hdac2, Hdac3, Herpud1, Hes1, Hif1a, Hint1, Hmbs, Hmox1, Hnrnpa1, Hnrnpa2b1, Hnrnpdl, Hoxd13, Hoxd3, Hsd11b2, Hspa4, Hspa8, Hspa9, Hspd1, Icam1, Id2,
Id3, Ier3, Il11ra1, Il11ra2, Il13, Il2, Impa2, Insm1, Insr, Irf2, Irf3, Isg20, Itga6, Itgb1, Jun, Klf1, Klk10, Lair1, Lamb2, Lbr, Ldha, Ldhb, Lmna, Lmx1b, Lta4h,
Ltb, Man2a2, Mbd1, Mcm7, Mdm2, Meis1, Meis2, Meltf, Men1, Met, Mettl1, Mfap1a, Mfap1b, Mgst1, Mnt, Mnx1, Mpo, Msh2, Mterf1a, Mterf1b, Mthfd1, Mthfr, Muc1, Mybl2, Mycl,
Nap1l1, Nat10, Nfil3, Nfkbil1, Nherf2, Nid1, Nit1, Nme1, Nme2, Nod1, Nol7, Nop56, Nr1d1, Nras, Nthl1, Ntn3, Nucleolin, Nup155, Nxt1, Oca2, Odc1, Paics, Parp1, Pcbd2, Pcna,
Pdha1, Per1, Pex14, Pex3, Pfdn6, Phb1, Pigf, Pik3c3, Pkm, Pkp1, Pla2g4a, Pmaip1, Polb, Pold2, Pole3, Ppat, Ppid, Ppif, Pqbp1, Prdm8, Prdx3, Prkdc, Prtn3, Psen2, Psmb1,
Psmg1, Pten, Ptger2, Ptma, Qdpr, Rad51, Rara, Rbbp4, Rbm39, Rbm8a, Rbm8a2, Rcc1, Rfc2, Rgs2, Rhog, Rida, Rpl13, Rpl19, Rpl22, Rpl23, Rpl26, Rpl3, Rpl32, Rpl6, Rps15,
Rps16, Rps19, Rps6, Scarb1, Sec23b, Sfmbt1, Sfxn3, Shmt1, Sim2, Sirt1, Sla, Slbp, Slc19a1, Slc25a28, Slc25a3, Slc28a2, Slc28a2b, Slc2a4, Slc4a2, Slit1, Smarcad1, Smn1, Snrpb2, Snrpd3, Spast,
Sqstm1, Srd5a1, Srm, Srsf1, St3gal1, Stat6, Stmn1, Surf6, Syngr2, Tcf12, Tcirg1, Tert, Tfap4, Tfrc, Tgfb1, Tgfb2, Tgfb3, Thbs4, Thrap3, Tnfrsf8, Tomm20, Top1, Tpm2, Trap1, Trp53,
Tsc2, Tubg2, Txn1, Tyms, Uba52, Ube2c, Ucp1, Ucp3, Urod, Uxt, Vamp2, Vegfa, Wdr36, Wnt10b, Wrn, Wt1, Ybx3, Zfp146, Zfp451

Transcription factor: Myc (Myc proto-oncogene, bHLH transcription factor)
